Gene list: YWHAG
Organism: Homo sapiens
Source: Harmonizome dataset Hub Proteins Protein-Protein Interactions
Set type: hub protein
Association: protein-hub protein associations from aggregated protein-protein interaction data
Measurement: association by data aggregation
tyrosine 3-monooxygenase/tryptophan 5-monooxygenase activation protein, gamma. This gene product belongs to the 14-3-3 family of proteins which mediate signal transduction by binding to phosphoserine-containing proteins. This highly conserved protein family is found in both plants and mammals, and this protein is 100% identical to the rat ortholog. It is induced by growth factors in human vascular smooth muscle cells, and is also highly expressed in skeletal and heart muscles, suggesting an important role for this protein in muscle tissue. It has been shown to interact with RAF1 and protein kinase C, proteins involved in various signal transduction pathways. [provided by RefSeq, Jul 2008] (NCBI Entrez Gene Database, 7532)
Link: http://www.ncbi.nlm.nih.gov/gene/7532

Genes (356):
ABL1, ABLIM1, ACIN1, ADAM22, AFDN, AKAP13, AKT1S1, ALB, ANKS1A, ARAF, ARHGEF16, ARHGEF2, ARHGEF6, ARHGEF7, ARRB1, ARRB2, ATP5F1A, ATP5F1B, BAD, BAIAP2, BAIAP2L1, BCLAF1, BCR, BRAF, C1QBP,
CAD, CAMKK1, CAMSAP2, CBL, CCNY, CCS, CCT2, CDC25B, CDC25C, CDC5L, CDK11B, CDK16, CDK17, CDKN1B, CEP170, CEP250, CEP95, CFAP20, CFL1, CGN, CGNL1, CHAF1A, CHEK1, CKAP2, CLASP1,
CLASP2, CLINT1, CLK1, CLK2, CLK3, CLTC, COPS5, CPAP, CPSF3, CRTC1, CRTC2, CRTC3, CSE1L, CTNND1, CTPS1, CYFIP1, CYFIP2, DCAF7, DCP1A, DDX17, DDX27, DDX39A, DDX5, DENND4A, DFFA,
DHX15, DISC1, DLG4, DOCK7, DYNC1H1, DYRK1A, EDC3, EEF1A1, EEF1G, EFTUD2, EIF4A1, EIF4A3, EML3, EPB41, EPB41L2, EPB41L3, EPN2, ERC1, EWSR1, FAM13B, FAM53C, FARP2, FGD6, FLNA, FOXK1,
FOXO1, FOXO3, FRMD6, FRY, FRYL, GBF1, GIT1, GIT2, GRIN1, GRIN2B, GSK3A, GTPBP4, HDAC4, HDAC5, HDAC7, HDLBP, HECTD1, HIVEP2, HNF1A, HNRNPAB, HNRNPCL1, HNRNPH1, HNRNPM, HSPA1A, HSPA8,
HSPA9, HSPB6, HSPD1, IGF1R, ING1, INPP5E, IRS1, IRS2, IRS4, ITPRID2, JAKMIP1, KCNK15, KCNK3, KCNK9, KIAA0408, KIAA0930, KIF1B, KIF1C, KIF23, KIF5B, KIF5C, KLC1, KLC2, KLC3, KLC4,
KMT5B, KRT18, KRT31, KRT33B, KRT34, KRT35, KRT37, KRT38, KRT82, KRT85, KRTAP19-5, KSR1, LARP1, LATS2, LBR, LIMA1, LMO7, LRCH3, LRFN1, LRP1, LSR, LUC7L2, LUC7L3, MAGOH, MAGOHB,
MAP3K2, MAP3K20, MAP3K3, MAP3K5, MAP3K6, MAPKAP1, MARK1, MARK2, MARK3, MCM5, MDM4, MFAP1, MICALL1, MIEF1, MPHOSPH9, MPRIP, MSL2, MTREX, MYCBP2, MYH10, N4BP3, NADK, NCBP1, NCKAP1, NCKIPSD,
NDE1, NDEL1, NDRG1, NEDD4L, NEDD8, NEFL, NELFE, NOLC1, NUFIP2, NUMBL, OSBPL3, P4HB, PABPC1, PAK1, PAK4, PANK2, PARD3, PARD3B, PFKFB2, PGAM5, PHGDH, PHLDB2, PI4KB, PIK3C3, PIK3R1,
PIK3R4, PKP2, PLEKHA5, PNN, PPFIA1, PPFIBP1, PPIG, PPP1R12A, PPP1R3D, PPP6R3, PRKCA, PRKCB, PRKCD, PRKCG, PRKCQ, PRKCZ, PRKDC, PRLR, PRMT1, PRMT5, PRP4K, PRPF19, PRPF38B, PRPF40A, PTPN14,
PTPN3, PUF60, RAB11FIP2, RAB11FIP5, RABEP1, RABGEF1, RACGAP1, RAF1, RAI14, RALGPS2, RAPGEF6, RASAL2, RASSF8, RGS12, RIPOR2, RMDN3, RNPS1, RPL21, RPL3, RPS2, RPS27A, RPTOR, RRM1, RSRC1, SAMD4A,
SAMD4B, SAMSN1, SAP18, SF3B1, SF3B3, SFN, SH3BP4, SH3BP5L, SHCBP1, SHKBP1, SHPRH, SHROOM2, SHTN1, SIMC1, SLC25A3, SLC2A4, SNCA, SNRNP200, SON, SPTBN1, SRC, SRGAP2, SRPK1, SRRM1, SRRM2,
SRSF1, SRSF10, SRSF11, SRSF3, SRSF4, SRSF6, STK4, SVIL, SYNPO, SYNPO2, TAB1, TAF15, TAOK1, TBC1D1, TBC1D4, TERF1, TFE3, THRAP3, TIAM1, TJP2, TMEM102, TNFAIP3, TP53, TP53BP2, TRA2A,
TRA2B, TRIM21, TSC1, TSC2, TUBA1A, TUBA4A, TUBB, TUBB4A, UBC, UCP2, UCP3, USP37, USP8, VANGL2, VIM, WEE1, WNK1, WWTR1, YAP1, YWHAB, YWHAE, YWHAG, YWHAH, YWHAQ, YWHAZ,
ZBTB21, ZC3H18, ZC3HC1, ZFP36, ZNF638, ZYX
